Organism: Homo sapiens
Source: ChEA3 tissue library, hematopoietic
Content: genes co-expressed with the factor in samples of this tissue

Co-expressed genes (300):
DRAXIN SLC29A4 SULT2A1 MOGAT3 NRXN3 CHST6 SSTR2 SNX29P2 YWHAQP5 PDE4C SLC47A1 ATP6V0D2 RPS3AP26 DMC1 RPS3AP5 CTC-512J12.6 TRAV31 MOBP RP11-347C12.3 CFAP221 GRIN2B TCF23 FER1L4 FRG2 RNF207
TFAP4 CYP2B7P ACTR3C GGT6 AC016712.1 FITM2 GTF2IRD1 LEP ADAM29 SLC60A2 SMIM31 NPFFR1 ZBTB8B RP11-382D8.5 APOC1P1 KLC3 PCDHB11 SLC28A2 TINCR TMEM130 AC007969.5 USHBP1 KIR3DX1 PLPP2 TSLIG3C
RP11-69L16.5 ZAR1 TSPAN10 RP11-483G21.3 RSPH10B FFAR2 MANSC1 CA5A MDS2 MOCS3 PRSS27 GREB1 AC073065.3 RIMS2 ONECUT3 MCMDC2 HAP1 TTC16 PIGR CCDC142 SLC1A6 CA6 ZNF382 HMGB1P39 SAMD5
RSPH10B2 PSPN FBXO27 DENND2A CCDC27 PGBD5 AC079250.1 DNAL1 RFTN2 GTF2IRD2 CTD-2192J16.15 SPIRE2 EEF1A1P11 MYO15A LGI1 ZNF843 LRRC74B CPT1C BMPR1A RP11-16F15.2 RP11-355O1.7 JAM2 PRKN PRR27 DENND2C
TACC2 PCDHGA8 SYNPO2L ZNF774 SLC25A34 ASB18 PCDHA9 ZNF7 PLA2G4C IQANK1 RP11-69L16.3 EEF1A1P19 ZNF713 CDH12 SH2D3A MARVELD3 KRT15 OTUD6A CELA2A NPTXR WNT9B GYG2P1 A1BG TLCD2 AC009967.3
TYRO3 TRPV3 MYH7B SRGAP3 MAS1 ZNF969P SLC51A GLB1L3 STRA6 FUT2 SCN3B KCTD19 PTK6 IL17RD CCDC40 SLC1A2 PRELP TNNT2 EEF1A1P6 SVOP EEF1A1P4 ATCAY HAMP MYCBPAP DACT3
RP11-234A1.1 DOCK8-AS1 RP11-231P20.2 RPS3AP6 RP11-955H22.4 EEF1A1P9 RPLP0P2 CTC-543D15.1 STMND1 PROSER3 P2RX5-TAX1BP3 SIGLEC11 RP11-617O8.1 HCAR1 CIRSR SLC24A2 DUOX1 HERC2P8 TRIM73 GALNT16 SCIN SNTG1 CYP1A2 GP2 ZNF583
PTGR2 IYD METTL6 Z97634.3 C3orf70 CYP4F8 FRMPD1 TMEM105 FGFR2 ZNF19 CYP2B6 PTPN3 HERC2P5 AC010468.1 GPR83 PCDHB1 ACP7 RP11-809N15.3 RP11-2I17.1 ALDH8A1 XKR9 AGBL4 EEF1A1P13 OPRD1 CTRC
SLC36A2 XKR4 NOTO CLBA1 RIPPLY3 ACOXL TTLL9 RPL3P2 RP11-15G8.1 SYDE2 LASP1NB LRRC36 CA14 EEF1A1P14 RPL13AP20 KCNK3 UQCRHL CAMK2B DBP ZFP14 RBM22P2 AC005086.3 MORN3 ZNF500 HNRNPA1L3
RP11-587D21.1 CTC-398G3.6 VSTM4 FAM227A CCDC38 AC006386.1 AC012005.1 AC074019.2 NMNAT1 EEF1A1P8 LYPD5 HES2 OTUD7B AC092933.4 PLA2G4D SLC7A14 ARK2C HMGN2P46 ADGRF1 CFAP74 DLGAP1 SCRG1 RERG AKR1D1 CHDH
PRR19 RAB36 LMNTD1 RPL21P119 TMC7 ABCB5 INKA2 KCNN3 AK7 FBLIM1 GRTP1 GLUD1P6 SMIM26 ZNF483 HMCN2 CEP76 OCEL1 VSNL1 OPA3 BCAS4 RPSAP12 DISP2 ODAPH KLK11 RP11-820K3.3
ZBTB8A PXYLP1 ARHGEF4 FLT3LG RP11-586D19.1 GALR1 C5AR2 SV2C SAA2 RNF157 MRPS17P1 CA13 RPL15P3 CCR4 RPL21P120 FBXO48 TMEM52B AKAP6 MYL10 NPHP1 PIPOX ZNF793 ADRB3 AC005086.2 RP11-231P20.6

Transcription factor: ZNF763 (zinc finger protein 763)
